# clustering of voltage-gated potassium channels

Organism: Macaca mulatta
Source: Gene Ontology annotations
Aspect: biological process
Evidence codes: IEA electronic annotation

The process in which voltage-gated potassium channels become localized together in high densities. In animals, voltage-gated potassium (Kv) channels are clustered beneath the myelin sheath in regions immediately adjacent to paranodes, called juxtaparanodes, and along the inner mesaxon within the internode.

Genes annotated directly (3):
- CNTN2 (contactin 2): involved in, IEA
- DLG2 (discs large MAGUK scaffold protein 2): involved in, IEA
- KCNIP2 (potassium voltage-gated channel interacting protein 2): involved in, IEA

Identifier: GO:0045163
Synonyms: clustering of voltage gated potassium channels; clustering of voltage-dependent potassium channels; Kv channel clustering; voltage-gated potassium channel clustering
Parent terms: is a neuronal ion channel clustering
